resistance to chemicals: decreased (kanamycin)
Saccharomyces cerevisiae S288C, Saccharomyces Genome Database phenotype annotations

Parent terms: is a resistance to chemicals: decreased

Genes whose perturbation gives this phenotype (6):
- ALG2 (GDP-Man:Man(1)GlcNAc(2)-PP-dolichol alpha-1,3-mannosyltransferase): unspecified, classical genetics PMID:7877969
- MNN9 (mannosyltransferase complex subunit MNN9): unspecified, classical genetics PMID:7877969
- SEC53 (phosphomannomutase SEC53): unspecified, classical genetics PMID:7877969
- URN1 (Urn1p): null, heterozygous diploid, systematic mutation set PMID:14718172
- VRG4 (GDP-mannose transporter): unspecified, classical genetics PMID:7877969
- ZIP1 (Zip1p): null, heterozygous diploid, systematic mutation set PMID:14718172
